thyroid
Homo sapiens, Harmonizome dataset GeneRIF Biological Term Annotations

Set type: biological term
Association: gene-biological term associations from literature-supported statements describing functions of genes
Measurement: association by literature curation

Genes (865):
POU1F1, TBX21, LRP2, PDGFB, SLC2A1, C16orf89, SNX5, ARL11, OPN1LW, SHH, TNF, MIR517A, SCD, STC1, HOXA3, RANBP9, ADGRE5, CA4, MAPK8IP1, CEBPB, PTGS2, SMYD2, CASP9, CLDN7, PVALB,
DKK4, S100A11, RBL1, RAP1A, PLAU, MMP9, ZBTB16, ATG5, DNASE1, KRT20, KRT17, VDR, CASR, FOS, GPX3, CCR7, LXN, LPAR1, CDH16, IRF5, ZNF331, TP63, CD68, WNT4, TMEM184C,
PRKCD, CTNNB1, HMGA1P2, NUPR1, AHSG, IL1A, SMOC2, EXOSC7, MIR30D, MIR31, IL5, CD82, IL1B, ABCB1, TAS2R38, IL12B, ID1, ITGB3, CGA, SHC3, ABI3BP, TERC, TMSB10, THADA, VTRNA2-1,
CYTH3, SDHD, MFF, MTHFR, ALDH1A1, SOD2, TXNIP, NRP2, SLC16A2, EIF2S1, FOXO3, IL32, KRT19, UBE2C, MIR130B, MAP2K1, CXCR5, PRKAR1A, CXCR4, NNMT, BGLAP, MIR221, APOE, CCR6, FHL5,
UCP2, NR4A1, NFATC3, ALPL, HK3, NAA10, MIR34B, NTN1, CGB3, LINC01602, MUTYH, RAP1GAP, CDX2, CDKN2C, FMR1, CCL20, HLA-DQB1, CCKBR, ACKR1, CD5, RASSF10, EDN1, CD24, SLC5A8, CDKN1C,
ERBB2, CASP8, NIBAN1, NEWENTRY, CYP1A2, FGF2, HOXB9, GRK2, MTOR, FOXA2, MSN, NCOA4, EGFR, RPL7, AKT3, MAGEA3, IL23R, TNFSF8, MMP1, LACRT, WWOX, CYP27B1, PRKCE, CYP24A1, ISL1,
LGALS1, MRPL44, AR, MDM4, CCDC6, MIR455, CRYAB, DAD1, BECN1, ITGB2, MGMT, BAK1, MAGEA4, CCR1, CXCR3, PTEN, RAD52, SPRY2, COPS5, INSL3, WDR3, RASSF7, SELE, PRDM2, NCOR2,
OTUD1, RASSF1, TBX4, PSMG1, CLDN1, HEXA, HLA-B, PTTG1IP, AQP3, POMC, FAS, NAT2, SERPINA5, MX1, CST6, CDH1, AURKA, MCM3, PTPN22, LRPAP1, TXN, CA9, IYD, MYC, FGFR4,
PROK1, LAIR2, ALOX5, CCL2, VEGFC, TERT, AIP, PRLR, PDCD1, ZFAT, TKTL1, STOML2, PRKDC, TNFRSF1A, PDPK1, PRDX1, RACK1, CDC25B, SNAI2, S1PR1, EPHB4, FHIT, GRB14, POR, TBX2,
CCNB1, LAMC2, EPCAM, ETV6, PIK3CG, TPO, AKAP13, HSPD1, APP, POU5F1, BANK1, NME1, LIPG, RPL15, ABCA1, DCK, P2RY2, DUOX2, HDAC3, OGG1, DDR2, MIR146A, SYNE1, CAV2, CDK9,
BUB1, LPA, KRT15, UGT1A1, NTRK3, STAT4, IL13, HLA-C, OCIAD1, RBP2, TK1, APBB1, RLN1, CST3, H2AX, CD44, STK17B, RTN4IP1, TYRO3, PTPRJ, MIR371A, CXCL13, PYCARD, HTRA2, TNFRSF1B,
GLIS3, BSG, MIR155, TTR, GAD2, IL17A, OCLN, BIRC5, IL18, NAPSA, ALCAM, TIAL1, MED13L, THRA, RETN, STAT3, MYCL, SDC1, TGFBR2, PDCD4, ARPP19, FBN1, QPCT, HLA-G, MMP13,
MIR10B, PCSK2, TYMP, WNT5A, EML4, CDKN1A, FOXA1, PDGFRB, CREM, PROM1, MAP3K10, CAV3, THBS1, IGF2, MIR512-1, THRB, FN1, CXCL10, EZR, CITED1, HOPX, IGFBP7, GNAQ, TPX2, IL2RA,
SCRIB, NKX2-5, TP53BP1, THY1, QPRT, PARK7, PTPN6, NRAS, ACTN4, HMGA2, TCIM, ZCCHC12, USP22, RARB, NTRK1, TGFB1, ADPRH, FOXP1, LBR, EPHA4, EPO, LRP1B, HNF1A, XRCC3, IGFBP3,
IGFBP2, PPARG, TLN1, TNFRSF6B, BTD, ALPI, FUT8, ZFP36L2, GATA4, MDM2, ICOSLG, PRDX6, CD81, MIR183, SOX2, CXCL14, PTGDR, NAA15, KDM1A, ITGB4, DIO2, KLF9, PCLAF, TNFAIP8, RET,
MPP1, IDH1, PRKCA, RXRA, HLTF, NDUFAF4, DCN, LHX3, APEX1, CHEK2, BAX, TCEAL4, TNFSF11, PROP1, NGF, MMP7, TJP1, AKT2, BRAF, IFNG, NOTCH1, RUNX3, TEK, PTCSC3, SSTR2,
WDR1, MIR375, NR4A3, CBX5, DIO1, AURKB, MIR190A, TSHB, ANXA1, ESR2, HNRNPD, CCR5, BACH2, AHR, KAT7, AXL, S1PR3, KIT, IL11RA, NOB1, DLL4, MIR181A1, KCNJ6, BCL2L1, PAPPA,
PLAUR, AZGP1, XAF1, HTRA3, CDC23, PLAT, CD40LG, CALCA, GSTM1, SLC26A4, VEGFA, DKK1, MMP11, NQO1, DUSP4, HDAC1, COPS2, OGA, MIR222, SNAI1, NES, GNRHR, GLI1, FXYD5, ERCC5,
MET, PTTG1, SERPINA1, SFTPD, SMAD7, PPRC1, ACKR3, CCNH, MDK, XIAP, MIR21, MMP3, ZEB1, OGFR, IGF2BP3, CDC25A, CREB3L2, CTSV, IL23A, MIR199A1, RAC1, NACA, MUC4, LILRB1, ABCG2,
IDO1, TP73, LGALS3, SEPTIN7, NLRP1, SIRT1, CDKN1B, TLR3, CASQ2, PLK1, ANO1, CCNG2, RASSF2, XRCC5, IBSP, MIR424, TLR10, RARA, SHBG, CXCL12, ESR1, MIR203A, SHC1, SLC5A5, GJA1,
CRYM, CYP1A1, NCAM1, GAS6, ANGPT1, PITX2, QRFP, CTSB, TP53INP2, LEPR, IL10, SPP1, SLIT3, DUSP6, S100A4, GSK3B, PIWIL2, SLCO1C1, XRCC4, GRAP2, DEPTOR, ALOX12, CAV1, PIK3CA, GSTP1,
ALB, ITGAV, ERC1, MT1G, ITCH, MIR33A, MIR200A, IGFBP1, SKP2, ARID5B, DHRS3, IL15, RUNX2, MIR34A, VTCN1, CPSF2, PTH1R, CCNE1, HBEGF, RLN2, ACE, NAMPT, PJA2, IL4, NR1H3,
MLH1, MIR200B, SSTR5, ATG16L1, LCN2, RORC, JMJD1C, RBBP4, SPARC, APC, MUC1, CD83, HLA-DRB4, MAP2K2, TRIM28, E2F1, SNX2, NUCB1, HPSE, MIF, IGF1, LRP1, MIR503, SFTPB, TNFRSF11A,
FGFR1, MMP2, CCNA1, BRCA1, EGF, HDAC4, NR3C1, STT3A, FLT1, IGFBP6, CCND1, GSTT1, PAK1, RPS6KB1, HTRA1, CLDN4, SDHB, ZEB2, TNS3, CCDC80, PKM, FOXM1, FOXP3, MIR95, NCOA1,
CXCL9, SOX17, CBX7, COL1A1, SPAG9, CAPN5, RASAL1, TG, PDGFRA, RAB5A, MIRLET7A1, TBL1XR1, TFAP2A, SLC16A10, CASP3, DAP3, POSTN, CASP2, EMSY, NCOA3, CDH3, NPPB, RHOB, ANXA3, SRC,
MKI67P1, EMD, ALK, MC1R, THRSP, EFCAB5, RXRG, NCOA2, TNC, LIMK1, LEPQTL1, ICAM1, SSTR1, P2RY1, GFRA1, SLC34A2, DUSP26, PARP1, S1PR2, STIP1, RELA, PPARD, SP1, MKI67, NDUFC2,
DIO3, MIR129-1, MCM2, TGFB3, MIR26A1, CD274, NRCAM, MAPK8, HNF1B, MIR451A, ENPP2, DPP4, EPOR, CREB1, POP1, NR1D1, WWTR1, PGF, LIF, CKS2, KLLN, BAG3, GPR39, CD86, MIR145,
WT1, AQP4, NFE2L2, PON1, PCSK9, NOTCH4, HMGB1, TGFA, RAP1B, PPARGC1A, MIR146B, AKT1, GPC3, ORM1, CHGA, MAL2, LGALS3BP, HLF, CYP7A1, CREB3L3, CXCL8, PPP1R16A, IL6, KIR2DS5, SMAD4,
TF, RAB7A, NDRG2, PIK3R1, IL6R, SRGAP1, ITGA6, LEP, CTAG1B, FOXE1, LINC00663, SERPINB5, CRKL, CD1A, MIR1-1, CDH6, PTH, TIMP3, CTLA4, PRKAA1, TRIP11, IL1R1, SELP, XRCC1, CPB2,
SDHC, MBL2, MAPK14, PTK2, HNF4A, ITGAX, RHO, SPHK1, GHRL, TLR2, CCNA2, HLA-DRB3, GAPDH, C12orf42, NFKB1, NPM1, RB1, ERBB3, NUCB2, STRN, GNAS, KCNJ18, MIR10A, EZH2, SFN,
S100A6, MCAM, TSPO, DDIT3, DUOXA2, NOX4, TBL1X, DKK3, GLP1R, YAP1, ERRFI1, CTSH, ZIC1, ANGPT2, LGALS7, IGF1R, TIMP1, PEBP1, MIR218-2, TFRC, KRAS, DICER1, PRRX1, TNFRSF8, CD40,
NCOR1, IFIH1, IL21, ATM, TWIST1, NUTM1, FSCN1, INSR, MIR30A, BMP1, CCL5, SIRT3, CRABP1, MAD2L1, TIA1, KIAA1671, TFF3, NR2C2, SLC3A2, RASSF5, MIR519A1, TIMP2, HEXB, CDK5, BCL6,
ATF4, DCSTAMP, ADIPOQ, CD63, TSHR, SOCS1, AIRE, CETP, KDR, CD80, CYP2D6, ARG2, EDNRA, NKX2-1, EPHA2, CSF1, LGALS8, AMH, UCP3, CDKN2A, MAPK1, HIF1A, FLT4, PAX8, MUC15,
VEGFD, FASN, FASLG, PDE8B, CCN2, P2RX7, EBAG9, PHB1, GALNT3, BCL2, MIR197, HBB, TNFSF10, MIR2861, EIF4E, CBX1, TNFRSF13B, ANGPTL8, VHL, MIR20A, HGF, TP53, PRKCQ, LTBR, IQGAP1,
DUOX1, NRG1, FOXO1, ASCL1, FGFR2, MIR328, EPAS1, IL22, COL18A1, SOD3, HRAS, BCAM, IK, TNFRSF11B, LIG4
